Organism: Homo sapiens
Source: Harmonizome dataset InterPro Predicted Protein Domain Annotations
Set type: protein domain
Association: protein-protein domain associations by sequence similarity to domain signatures
Measurement: association by computational motif search

Genes (94):
- COL22A1 (collagen type XXII alpha 1 chain)
- ITIH3 (inter-alpha-trypsin inhibitor heavy chain 3)
- MATN2 (matrilin 2)
- MED25 (mediator complex subunit 25)
- CPNE6 (copine 6)
- CPNE5 (copine 5)
- XRCC5 (X-ray repair cross complementing 5)
- CPNE2 (copine 2)
- COCH (cochlin)
- CLCA1 (chloride channel accessory 1)
- VWF (von Willebrand factor)
- VWA3A (von Willebrand factor A domain containing 3A)
- ITGAL (integrin subunit alpha L)
- C2 (complement C2)
- SEC24A (SEC24 homolog A, COPII component)
- INTS6L (integrator complex subunit 6 like)
- SEC24C (SEC24 homolog C, COPII component)
- INTS14 (integrator complex subunit 14)
- ITIH2 (inter-alpha-trypsin inhibitor heavy chain 2)
- ITGAM (integrin subunit alpha M)
- MDN1 (midasin AAA ATPase 1)
- VWA3B (von Willebrand factor A domain containing 3B)
- ITGB4 (integrin subunit beta 4)
- RO60 (Ro60, Y RNA binding protein)
- ITGA2 (integrin subunit alpha 2)
- ITGB1 (integrin subunit beta 1)
- VWA5B2 (von Willebrand factor A domain containing 5B2)
- COL21A1 (collagen type XXI alpha 1 chain)
- GTF2H2C (GTF2H2 family member C)
- ITGB7 (integrin subunit beta 7)
- COL6A3 (collagen type VI alpha 3 chain)
- SEC24B (SEC24 homolog B, COPII component)
- VWA1 (von Willebrand factor A domain containing 1)
- ITGAE (integrin subunit alpha E)
- HMCN1 (hemicentin 1)
- VWA5A (von Willebrand factor A domain containing 5A)
- COL14A1 (collagen type XIV alpha 1 chain)
- COL28A1 (collagen type XXVIII alpha 1 chain)
- ITGB3 (integrin subunit beta 3)
- COL6A5 (collagen type VI alpha 5 chain)
- CPNE3 (copine 3)
- CACNA2D2 (calcium voltage-gated channel auxiliary subunit alpha2delta 2)
- ITGAD (integrin subunit alpha D)
- XRCC6 (X-ray repair cross complementing 6)
- VIT (vitrin)
- ITGA11 (integrin subunit alpha 11)
- ITGB2 (integrin subunit beta 2)
- COL7A1 (collagen type VII alpha 1 chain)
- ITGB8 (integrin subunit beta 8)
- CLCA4 (chloride channel accessory 4)
- ITGB6 (integrin subunit beta 6)
- COL6A2 (collagen type VI alpha 2 chain)
- ITGA10 (integrin subunit alpha 10)
- COL6A1 (collagen type VI alpha 1 chain)
- CACNA2D4 (calcium voltage-gated channel auxiliary subunit alpha2delta 4)
- INTS6 (integrator complex subunit 6)
- PSMD4 (proteasome 26S subunit ubiquitin receptor, non-ATPase 4)
- MATN4 (matrilin 4)
- ITIH4 (inter-alpha-trypsin inhibitor heavy chain 4)
- BABAM1 (BRISC and BRCA1 A complex member 1)
- CPNE4 (copine 4)
- ITIH6 (inter-alpha-trypsin inhibitor heavy chain family member 6)
- COL6A6 (collagen type VI alpha 6 chain)
- ANTXRL (ANTXR like)
- GTF2H2 (general transcription factor IIH subunit 2)
- ANTXR1 (ANTXR cell adhesion molecule 1)
- COL20A1 (collagen type XX alpha 1 chain)
- SVEP1 (sushi, von Willebrand factor type A, EGF and pentraxin domain containing 1)
- CPNE9 (copine family member 9)
- ITIH5 (inter-alpha-trypsin inhibitor heavy chain 5)
- CACNA2D1 (calcium voltage-gated channel auxiliary subunit alpha2delta 1)
- ITGA1 (integrin subunit alpha 1)
- VWA8 (von Willebrand factor A domain containing 8)
- MATN1 (matrilin 1)
- SEC23B (SEC23 homolog B, COPII component)
- CPNE8 (copine 8)
- CPNE7 (copine 7)
- CLCA2 (chloride channel accessory 2)
- SEC24D (SEC24 homolog D, COPII component)
- CFB (complement factor B)
- VWA2 (von Willebrand factor A domain containing 2)
- ITGB5 (integrin subunit beta 5)
- MATN3 (matrilin 3)
- SEC23A (SEC23 homolog A, COPII component)
- ITGAX (integrin subunit alpha X)
- ANTXR2 (ANTXR cell adhesion molecule 2)
- CACNA2D3 (calcium voltage-gated channel auxiliary subunit alpha2delta 3)
- COL12A1 (collagen type XII alpha 1 chain)
- VWA7 (von Willebrand factor A domain containing 7)
- CPNE1 (copine 1)
- ITIH1 (inter-alpha-trypsin inhibitor heavy chain 1)
- VWA5B1 (von Willebrand factor A domain containing 5B1)
- PARP4 (poly(ADP-ribose) polymerase family member 4)
- CACHD1 (cache domain containing 1)

Set: von Willebrand factor, type A
Link: https://www.ebi.ac.uk/interpro/entry/IPR002035
